Gene set: TGFBETA DOWN EPITHELIAL SMALL
Species: Homo sapiens
Database: SignatureDB (Staudt laboratory)

Genes (10):
BIRC3, RGCC, CITED2, ID1, ID2, ID3, IL1B, MYC, SERTAD2, UGCG
